RP11-785H5.1
Homo sapiens, miEAA, NPInter precursor

microRNAs (6):
hsa-mir-150, hsa-mir-98, hsa-mir-421, hsa-mir-320a, hsa-mir-6838, hsa-mir-107
